# JoPaca-1

Organism: Homo sapiens
Source: Enrichr library DepMap WG CRISPR Screens Broad CellLines 2019
Set type: genes whose CRISPR knockout reduces the fitness of a cancer cell line
Resource: https://depmap.org/

Genes (404):
AAAS, ABI1, ACACA, ACD, ACLY, ACSL3, ACTR3, ACTR5, ADAT3, ADSS2, AGFG1, AKIRIN1, AMD1, ANKH, ANKRD17, AP1G2, ARHGAP29, ARHGEF7, ARID1B, ARID2, ARID3A, ARID3B, ARMC5, ARMC6, ARMH3,
ATMIN, ATP2B1, ATP6V0A1, ATP6V0D1, ATP6V0E1, ATXN7L3, BAG6, BCAN, BOLA2, BRAP, BRAT1, BRD1, BRD2, BTAF1, BTF3, C17orf58, C1QTNF9B, C8orf33, CAMLG, CBFB, CCDC144A, CCDC144NL, CCNC, CD151, CDK12,
CDK4, CDK8, CEACAM6, CENPP, CEP97, CERS2, CERT1, CHLSN, CHTF18, CKS1B, CLK2, CLPP, CLPX, CMIP, COPS9, CR1L, CRAMP1, CS, CSDE1, CSH2, CSNK2A1, CTBP2, CTC1, CTNNA1, CTNND1,
CTU1, CYB5B, CYB5R4, DCAF6, DDA1, DDX39B, DENND4C, DHX35, DHX38, DIDO1, DMRTA2, DNMT1, DOCK5, DOLPP1, DPF2, DPM3, DPPA2, DTX2, DUSP10, E2F1, EAF1, EAPP, EFR3A, EGFR, EHBP1L1,
EIF3J, ELOVL1, EMC6, EPC2, EPS8L2, EXOC2, F11R, FABP5, FASN, FBXW11, FCHO2, FDFT1, FDX2, FEM1A, FGFR1OP2, FLII, FMO1, FOSL1, GDI2, GEMIN2, GFPT1, GLRX3, GNPNAT1, GOLGA8N, GOLGA8R,
GON4L, GPATCH1, GPHRA, GPI, GPR179, GPX2, GRHL2, GRK2, GTF2H2, GTF2I, H2AC14, H2AC18, H2BC10, H2BC15, H2BC18, H2BC3, H4C12, HCRTR1, HDAC7, HK2, HNF1B, HNRNPF, IGF2BP2, ILK, IMPDH1,
INTS12, IPO5, IRF2BP2, IRS2, ITGA3, ITGB1, JUNB, KAT7, KCNK4, KCTD10, KDSR, KIF18B, KIF20A, KLF16, KLF5, KLHDC8A, KMT2D, KNTC1, KRAS, KRT17, KRTAP10-9, KRTAP19-3, KRTAP21-1, KRTAP5-9, KRTAP9-4,
KRTDAP, LARP1, LCE1E, LCMT1, LIG1, LIMS1, LIN37, LIN52, LIN54, LSM10, LSM14A, LTBP3, MAEA, MARCHF5, MARK2, MATR3, MCM10, MED15, MED16, MED23, MED24, MEX3A, MGAT1, MINDY2, MLX,
MOK, MPHOSPH6, MPP3, MT1G, MT2A, MTRNR2L1, MUS81, MZF1, NACC1, NAGLU, NAPRT, NBPF15, NCOA4, NCOA5, NFKB2, NIPAL2, NISCH, NPIPA5, NPM3, NSD1, NSMCE4A, NSRP1, ODR4, OGFOD1, OR1E2,
OR2A1, OR4N2, OR8A1, OST4, OVCA2, OVOL2, PABIR1, PAICS, PAK2, PALB2, PARD6B, PCNX3, PDCL, PDS5A, PDS5B, PEX1, PFAS, PFDN4, PI4KB, PICALM, PIGS, PKN2, PNISR, POLE3, POLE4,
POTEH, POTEI, PPME1, PPP1R14B, PPP6R3, PRAMEF17, PRAMEF5, PRCC, PSG8, PSME3, PSMF1, PTAR1, PTDSS1, PTMA, PTTG1, PUM1, PXN, QRICH1, RAB10, RAB18, RAF1, RANBP1, RASGRP2, RBM12, RBM18,
RBM27, RBM33, RBM4, RBX1, RELA, REX1BD, RFC1, RFFL, RFWD3, RHOA, RHPN1, RIC8A, RITA1, RMND5A, RNF103, RNF126, RPIA, RPL13A, RPL22L1, RSU1, RUNX1, SACK1H, SCNM1, SCRN2, SEMA3F,
SEPHS1, SEPTIN9, SET, SGPP1, SH3RF2, SLC11A2, SLC25A1, SLC25A28, SLC25A37, SLC2A1, SLC35G6, SLC39A10, SLC3A2, SLC4A5, SLMAP, SMAGP, SMARCA5, SMG8, SMUG1, SNAP29, SNRPB2, SOCS3, SOX10, SOX9, SP1,
SP2, SPDYE1, SPPL3, SPRING1, SPTSSA, SRD5A3, SREBF1, SRRD, STK11, STN1, STX4, STXBP3, TADA1, TAF12, TAF1A, TAF5L, TAF6L, TBC1D10A, TBC1D22B, TBC1D28, TBC1D3F, TBL1XR1, TEAD1, TEAD3, TEPSIN,
TFAP4, TGFBRAP1, TIPARP, TIPRL, TLCD1, TLK2, TM2D2, TM7SF2, TNPO1, TNS3, TREML2, TRIM11, TRIM49C, TRIP13, TRMT61A, TSC1, TSC2, TSLIG1, TSSK4, TUBB4B, TYMS, UBA6, UBE2T, UBE2Z, UBE4B,
UCHL5, UCN, UFC1, UGT2B11, UPF3A, USE1, USH1G, USP17L5, UTP6, VPS37C, VPS45, VPS4A, VPS4B, VPS72, WASF2, WASHC3, WDR48, WDR54, WDR88, WWTR1, YTHDF2, ZBTB7A, ZFP36L1, ZNF133, ZNF506,
ZNF728, ZNHIT1, ZNRD2, ZZZ3
